Organism: Xenopus tropicalis
Source: Alliance of Genome Resources disease annotations
Evidence codes: IEA electronic annotation

Associated genes (3):
- cd274 (CD274 molecule): marker via orthology, IEA based on CD274 (Hsa)
- mbl2 (mannose binding lectin 2): implicated via orthology, IEA based on MBL2 (Hsa)
- pdcd1 (programmed cell death 1): marker via orthology, IEA based on PDCD1 (Hsa)

Disease: cryptococcal meningitis
A fungal meningitis that has material basis in Crypococcus fungal infection.
Identifier: DOID:0080159
Synonyms: cerebral cryptococcoses; Cerebral Cryptococcosis; Cryptococcal Meningitides; Granulomous Cerebral Cryptococcoses; Granulomous Cerebral Cryptococcosis; Toruloma
Parent terms: is a fungal meningitis; is a cryptococcosis
